Organism: Homo sapiens
Source: ChEA3 tissue library, osteoblast
Content: genes co-expressed with the factor in samples of this tissue

Co-expressed genes (300):
NDRG4 TIGD2 ZNF516 CLDN11 NF2 ESPNL LMO3 ANKEF1 BAG4 RREB1 SEZ6 ZNF609 SSH2 NABP1 XPNPEP3 DHTKD1 RETREG3 PELI3 KCNN3 RP11-449H3.3 SLC7A14 RP11-353H3.1 TBC1D4 HIP1R H2BC21
ABCA1 TCF4 KPNA6 GREM1 NOVA1 CACNG7 CHD6 PRICKLE2 RAP2B CRCP GPRIN3 NOVA2 ACTR3C CTSC SERTM2 FUT8 AC083855.5 MORN1 RPL23AP58 SLC7A5P2 CRYBG1 PPP2R3A AR NINL NRP2
RP11-470B22.1 AC013410.1 FLYWCH1P1 ARHGEF28 EIF2AK4 THEM7P CLUHP3 CNN2 SV2A FBXO41 KB-1205A7.1 SCUBE1 RAD54L2 DTX2P1 KCNJ2 RP11-293A21.2 ARID3A IRS1 ZSWIM1 SNX27 STEAP2 PHACTR1 FBXL19 PTCH1 LETM1
SAR1A PTPRS THSD7A EEPD1 COL24A1 PLEKHA5 SEC22B MEIS2 C11orf21 ZNF8 H2BC8 IRGQ H2BC6 SYCP3 TANC2 H2AC7 RP11-71C5.2 SKP2 ALDH6A1 SUZ12P1 B3GALT5 FCGR2A ATF7IP2 ITGB8 SCN2A
COLEC12 LACTB TMPRSS11B CSNK1G1 VSIG10 PROX1 RP11-235E17.2 LILRA6 RP11-16E23.4 SLC9A7 BANP RSRC1 PEAK3 LSM12 MLYCD CTD-2384B9.1 ACOX1 KANSL1 KRABD3 ARHGEF3 LINC00680 ST8SIA4 PDIA4 SPOCK3 PHLDB3
PARD6B FHOD3 BRD3OS SMO KIF26B PNPO SPECC1 NT5DC3 CHD8 NANOGP7 NBPF19 TMT1A C4BPAP2 RAF1P1 TNRC6B H2BC5 TBC1D16 EIF2AK2 RP11-175B9.2 SLC35F6 POLR2J3 TNFRSF21 DAPK2 YPEL4 RHOBTB3
FCER2 H4C8 TSPAN14 H2BC4 NOA1 STK11 GPR85 SLC35E2A H3C15 H3C14 AIG1 LCE3A PAK5 AC009237.8 GTF2H2C EIF4B TOR1AIP2 BNC2 IRF2 RP11-28O3.1 PRKX IL7R RP11-114M1.3 SCG3 RP11-154D3.1
CASTOR2 RBM15 BMP2K IFI30 ACP5 ARHGEF26 CTD-2192J16.20 PEX26 TFAP4 AC010240.2 SLC4A8 TENM4 NEK4 RP11-564P9.1 RP11-261B23.1 ZNF286A LLGL1 OR13G1 PPATP1 ADAMDEC1 DACH1 ARSD PRH2 FFAR2 ZNF839
ZNF33B PSMD10P3 RP11-123C21.3 SEPTIN7P1 ABCC9 SH3BP2 ATXN2 POU3F4 EIF2S3 MSI2 ADGRB1 ZNF281 WDR86 RELL1 EHMT1 FTH1P4 RUNX2 RYK KCNA2 MMP15 MSGN1 SPANXD TPST1 RP11-506H20.2 CELF1
ADAMTS18 RIN2 SLC44A5 NALF2 OR14A2 CHI3L2 SNAPC1 RP11-17G11.1 FAM171A2 DIAPH2 OTUD7B LLPHP2 H2AC6 POU3F2 NOL9 ERBIN ZFP64 TCF20 RP11-93O14.1 DNM1P38 ACSL5 GRIA4 RP11-296A18.5 MLLT10 CHD7
PDXK CTD-2146O16.1 DHRS3 GUCD1 MOSPD1 ELSPBP1 RPS2P44 EID3 KLLN DNMT3A SYAP1 H2BC18 MATN2 RP11-32P22.1 EPB41 ZNF280C MSI1 PLEKHJ1 ZNF746 CROCCP2 RGS12 ACSM5 MCOLN2 DDB1 H2AC19
DRP2 H3C10 RP11-572F4.1 SRRM1P2 SCG5 EIF4A1P11 RP11-14K2.1 GM2A CFHR3 IGLV3-21 RP11-307N16.6 NBEAL1 RP11-241J12.3 RAB8B TIMM9P1 MYLK EPHX4 LIFR SLC43A2 ERP27 EML2 AC096949.1 RP11-451H23.1 ARNT2 EFHC2

Transcription factor: ZNF462 (zinc finger protein 462)
